# 19514085-Table1

Organism: Homo sapiens
Source: Harmonizome dataset GeneSigDB Published Gene Signatures
Set type: PubMedID
Association: gene-PubMedID associations by PubMedID of publication reporting gene signature
Measurement: association by data aggregation

Genes (71):
- FTCD (formimidoyltransferase cyclodeaminase)
- CENPF (centromere protein F)
- CHD9 (chromodomain helicase DNA binding protein 9)
- RAD51 (RAD51 recombinase)
- PTTG1 (PTTG1 regulator of sister chromatid separation, securin)
- NUP37 (nucleoporin 37)
- NEDD4 (NEDD4 E3 ubiquitin protein ligase)
- SPARCL1 (SPARC like 1)
- KIF23 (kinesin family member 23)
- CPS1 (carbamoyl-phosphate synthase 1)
- MYBL2 (MYB proto-oncogene like 2)
- CALCRL (calcitonin receptor like receptor)
- FOXM1 (forkhead box M1)
- CYP3A7 (cytochrome P450 family 3 subfamily A member 7)
- CELSR2 (cadherin EGF LAG seven-pass G-type receptor 2)
- MCM5 (minichromosome maintenance complex component 5)
- GINS3 (GINS complex subunit 3)
- TMPO (thymopoietin)
- TRIP13 (thyroid hormone receptor interactor 13)
- CAVIN2 (caveolae associated protein 2)
- FAS (Fas cell surface death receptor)
- ITGA7 (integrin subunit alpha 7)
- MCM2 (minichromosome maintenance complex component 2)
- DNASE1L3 (deoxyribonuclease 1L3)
- ADAMTS1 (ADAM metallopeptidase with thrombospondin type 1 motif 1)
- PLA2G2A (phospholipase A2 group IIA)
- MCM4 (minichromosome maintenance complex component 4)
- RPP21 (ribonuclease P subunit p21)
- HMGA1 (high mobility group AT-hook 1)
- ACACA (acetyl-CoA carboxylase alpha)
- CLGN (calmegin)
- ARL4A (ARF like GTPase 4A)
- FN3KRP (fructosamine 3 kinase related protein)
- CCL14 (C-C motif chemokine ligand 14)
- SLC2A1 (solute carrier family 2 member 1)
- PLK1 (polo like kinase 1)
- LRRC42 (leucine rich repeat containing 42)
- CHKA (choline kinase alpha)
- MCM6 (minichromosome maintenance complex component 6)
- FGB (fibrinogen beta chain)
- SGCE (sarcoglycan epsilon)
- SLCO2A1 (solute carrier organic anion transporter family member 2A1)
- C1S (complement C1s)
- CSNK2B (casein kinase 2 beta)
- MYO1B (myosin IB)
- PLOD2 (procollagen-lysine,2-oxoglutarate 5-dioxygenase 2)
- CDK4 (cyclin dependent kinase 4)
- BLMH (bleomycin hydrolase)
- SERPINA6 (serpin family A member 6)
- NONO (non-POU domain containing octamer binding)
- CYP27A1 (cytochrome P450 family 27 subfamily A member 1)
- CDCA8 (cell division cycle associated 8)
- NEU1 (neuraminidase 1)
- CDC20 (cell division cycle 20)
- CHML (CHM like Rab escort protein)
- ASNS (asparagine synthetase (glutamine-hydrolyzing))
- ZWINT (ZW10 interacting kinetochore protein)
- MMP14 (matrix metallopeptidase 14)
- APOC4 (apolipoprotein C4)
- CKLF (chemokine like factor)
- SLC38A1 (solute carrier family 38 member 1)
- IFIT1 (interferon induced protein with tetratricopeptide repeats 1)
- NID1 (nidogen 1)
- CLEC3B (C-type lectin domain family 3 member B)
- OGDHL (oxoglutarate dehydrogenase L)
- RFC4 (replication factor C subunit 4)
- YARS1 (tyrosyl-tRNA synthetase 1)
- PCK1 (phosphoenolpyruvate carboxykinase 1)
- ADH1B (alcohol dehydrogenase 1B (class I), beta polypeptide)
- EDNRB (endothelin receptor type B)
- BUB1 (BUB1 mitotic checkpoint serine/threonine kinase)

Study: PMID:19514085
Link: http://genesigdb.org/genesigdb/signaturedetail.jsp?signatureId=19514085-Table1
